EXPH5 (Homo sapiens): relations recorded in curated interaction databases

EXPH5 interacts with ACE2 (BioGRID) [PMID 36057605]; ANKRD13A (BioGRID) [PMID 33961781]; APC (IntAct/BioGRID) [PMID 20936779]; AR (BioGRID) [PMID 32814769]; BAG2 (BioGRID) [PMID 33961781]; BORCS8 (BioGRID) [PMID 33961781]; C6orf141 (BioGRID) [PMID 33961781]; CCDC107 (BioGRID) [PMID 33961781]; CFAP184 (BioGRID) [PMID 33961781]; CRYBA4 (BioGRID) [PMID 33961781]; DUSP16 (BioGRID) [PMID 33961781]; ELAVL1 (BioGRID) [PMID 19322201]; FYCO1 (BioGRID) [PMID 33961781]; HAVCR2 (IntAct/BioGRID) [PMID 28514442, 33961781]; HERC2P9 (BioGRID) [PMID 33961781]; HOOK2 (IntAct) [PMID 34882091]; HRAS (BioGRID) [PMID 30639242]; HSPA4 (BioGRID) [PMID 35271311]; HSPB8 (IntAct/BioGRID) [PMID 28514442, 32707033, 33961781]; KIF14 (BioGRID) [PMID 31586073]; KRT2 (BioGRID) [PMID 33961781]; KRT23 (BioGRID) [PMID 33961781]; KRT38 (BioGRID) [PMID 33961781]; KRT40 (BioGRID) [PMID 33961781]; LOXL4 (BioGRID) [PMID 33961781].
EXPH5 interacts with LZTS2 (BioGRID) [PMID 29395067]; MAP2K2 (BioGRID) [PMID 33961781]; MIF4GD (BioGRID) [PMID 33961781]; MLF1 (BioGRID) [PMID 33961781]; MYC (IntAct) [PMID 21150319]; NCAPH2 (IntAct/BioGRID) [PMID 28514442, 33961781]; PNMA6A (BioGRID) [PMID 33961781]; PRELID2 (BioGRID) [PMID 33961781]; PRPH (BioGRID) [PMID 34079125]; PTPN3 (IntAct/BioGRID) [PMID 28330616]; RAB27A (BioGRID/HPRD) [PMID 11773082, 12189142, 33961781]; RNF43 (BioGRID) [PMID 34702444]; SFN (IntAct/BioGRID) [PMID 36931259]; SKAP1 (IntAct/BioGRID) [PMID 26186194, 28514442]; SMAD9 (BIND/IntAct/BioGRID/HPRD) [PMID 15231748]; SOHLH1 (BioGRID) [PMID 33961781]; SPC24 (BioGRID) [PMID 33961781]; SYNE3 (BioGRID) [PMID 34079125]; TRIM10 (BioGRID) [PMID 33961781]; TRIM52 (BioGRID) [PMID 33961781]; TRNAU1AP (BioGRID) [PMID 33961781]; VIRMA (BioGRID) [PMID 29507755]; YWHAB (IntAct/BioGRID) [PMID 36931259]; YWHAE (IntAct/BioGRID) [PMID 36931259]; YWHAG (IntAct/BioGRID) [PMID 36931259].
EXPH5 interacts with YWHAH (IntAct/BioGRID) [PMID 36931259]; YWHAQ (IntAct/BioGRID) [PMID 36931259]; YWHAZ (IntAct/BioGRID) [PMID 36931259].